GO term: cerebellum morphogenesis
Species: Mus musculus
Database: Gene Ontology annotations
Description: The process in which the anatomical structure of the cerebellum is generated and organized. The cerebellum is the portion of the brain in the back of the head between the cerebrum and the pons. The cerebellum controls balance for walking and standing, modulates the force and range of movement and is involved in the learning of motor skills.
Identifier: GO:0021587
Parent terms: is a anatomical structure morphogenesis; part of cerebellum development; part of hindbrain morphogenesis
Child terms with annotated genes: cerebellum formation (1); cerebellum structural organization (2); cerebellar cortex morphogenesis (52)
Aspect: biological process
Evidence codes: IEA electronic annotation; IGI genetic interaction; IMP mutant phenotype

Genes annotated directly (9):
- Abl1 (Abl proto-oncogene 1, non-receptor tyrosine kinase): acts upstream of or within, IGI with Abl2 PMID:20980600 | involved in, IEA
- Abl2 (ABL proto-oncogene 2, non-receptor tyrosine kinase): acts upstream of or within, IGI with Abl1 PMID:20980600 | involved in, IEA
- Cbs (cystathionine beta-synthase): acts upstream of or within, IMP PMID:16160063
- Ccdc134 (coiled-coil domain containing 134): acts upstream of or within, IMP (occurs in neural stem cell) PMID:34382738
- Gas1 (growth arrest specific 1): acts upstream of or within, IMP PMID:11456442
- Gnpat (glyceronephosphate O-acyltransferase): acts upstream of or within, IMP PMID:19270340
- Lmx1b (LIM homeobox transcription factor 1 beta): acts upstream of or within, IMP PMID:17166916
- Lrp6 (low density lipoprotein receptor-related protein 6): acts upstream of or within, IMP PMID:11029008
- Skor2 (SKI family transcriptional corepressor 2): acts upstream of or within, IMP PMID:21937600

Further genes annotated to more specific terms (53):
Agtpbp1 Atp2b2 Atp7a Atxn2 Cacna1a Cbln1 Cdk5 Cend1 Cntnap2 Comt Coq8b Dab1 Dll1 Faim2 Foxp2 Gba1 Gli1 Gli2 Grid2 Herc1 Hspa5 Igsf3 Kif14 Kndc1 Ldb1
Lhx1 Lhx5 Map2k1 Nav2 Nfix Nrxn1 Ophn1 Pantr2 Pcnt Prox1 Psap Ptpn11 Rfx4 Rora Serpine2 Slc25a46 Smo Sptbn2 Trnp1 Ttc21b Ttll1 Tuba1a Ulk1 Usp9x Whrn
Wnt1 Wnt7a Zfp365
